# linear skin defects with multiple congenital anomalies 1

Organism: Xenopus laevis
Source: Alliance of Genome Resources disease annotations
Evidence codes: IEA electronic annotation

A syndromic microphthalmia characterized by unilateral or bilateral microphthalmia and linear skin defects on the face and neck in females and in utero lethality in males that has material basis in heterozygous or hemizygous mutation in the HCCS gene on chromosome Xp22.2.

Associated genes (2):
- hccs.L (holocytochrome c synthase L homeolog): implicated via orthology, IEA based on HCCS (Hsa)
- hccs.S (holocytochrome c synthase S homeolog): implicated via orthology, IEA based on HCCS (Hsa)

Identifier: DOID:0111808
Synonyms: LSDMCA1; MCOPS7; microphthalmia, dermal aplasia, and sclerocornea; microphthalmia-dermal aplasia-sclerocornea syndrome; microphthalmia with linear skin defect syndrome; microphthalmia with linear skin lesions syndrome
Parent terms: is a X-linked dominant disease; is a syndromic microphthalmia; is a MLS syndrome
